Organism: Dictyostelium discoideum
Source: Gene Ontology annotations
Aspect: cellular component
Evidence codes: IBA biological aspect of ancestor

Genes annotated directly (2):
- psmD1 (26S proteasome non-ATPase regulatory subunit 1): is active in, IBA
- psmD2 (26S proteasome non-ATPase regulatory subunit 2): is active in, IBA

GO term: proteasome storage granule
An aggregation of proteasome core protease (CP) and regulatory particle (RP) complexes that localizes in the cytoplasm as dot-like structures when cells are in a quiescent state.
Identifier: GO:0034515
Parent terms: is a intracellular membraneless organelle; part of cytoplasm
